Organism: Arabidopsis thaliana
Source: Gene Ontology annotations
Aspect: molecular function
Evidence codes: IMP mutant phenotype

Genes annotated directly (1):
- SWEET17 (Nodulin MtN3 family protein): enables, IMP PMID:24381066

GO term: fructose uniporter activity
Enables the transfer of a solute or solutes from one side of a membrane to the other according to the reaction: fructose(out) = fructose(in).
Identifier: GO:0015284
Parent terms: is a fructose transmembrane transporter activity; is a hexose uniporter activity
